Organism: Homo sapiens
Source: Enrichr library Rare Diseases AutoRIF ARCHS4 Predictions
Set type: genes associated with a disease
Resource: https://amp.pharm.mssm.edu/geneshot/

Genes (200):
S100B, RP11-758N13.3, P2RX7, SDCBP, CEP57, CDH19, SOAT1, CDK2, CTSA, DAAM2, BCAN, STX7, SGK1, HSF4, GPR143, SACK1E, FRG2DP, TPP1, CCDC82, MYO10, ATP6V1C1, QPCT, HMG20B, SLC35F2, TMEM33,
LYST, TBC1D7, LGALS3BP, CPEB2, MFSD12, ALX1, PTPRM, LONP2, PHACTR1, UGCG, SLC45A2, CCN3, TRAK2, MIMS2, ST3GAL4, WSB2, ETV5, CTNNB1, GBA1, SNX30, CSPG4, EDNRB, ROPN1B, TFAP2A, SNCA,
TSBP1, ANXA5, INPP4B, KCNAB2, AVPI1, ASAH1, TRIM26, VAT1, MIMS1, MELTF, TYR, CRTAP, RXRG, TRIM51, TIMP2, NDUFC2, MYO5A, AMDHD2, UCN2, SNAI2, SLC1A4, DCT, NIBAN1, PCDHGA12, GPR137B,
ARHGAP8, SLC25A5, CAPN3, DUSP3, BIRC7, SLC16A6, LAMP2, OSGIN1, TEKTIP1, SPMIP2, RAB7A, MITF, EIF5A2, SORT1, RTF2, PLXNC1, ARHGEF11, CD44, LZTS1, TNFRSF14, GAPDHS, GPR161, SLC23A2, SLC24A5, EPS8,
SLC18B1, RP11-726G1.1, PMP22, MICE, MAGEC1, RAB32, NQO1, NARS2, MLPH, MLANA, EXOC3, GMPR, STK32A, FARP2, RP11-1084J3.1, SLC5A4, TRIM63, SIRPA, RAB38, RAP2B, OSTM1, MTMR2, LHFPL5, CTTN, MMP17,
TSPAN10, ATP10A, CD63, ITPKB, RP11-3K24.2, ARF6, PPP6R3, RAB27A, BEST1, PPARGC1A, ROPN1, LIMS2, ALG8, TYRP1, PIR, GLMP, C10orf90, GPAT4, SOX10, CABLES1, NAV2, WDR81, PLOD3, PSEN2, UAP1L1,
KRTAP19-1, CYGB, WFDC1, HMCN1, METTL9, TTYH3, RHOQ, FAM167B, CRTAC1, ABCD1, DAB2, DSTYK, RASSF3, TPCN2, TP53TG3F, ADAM10, PER3, ABCB5, GAS7, NT5DC3, ST6GALNAC2, MCF2L, GPNMB, PTTG1IP, GSTP1,
LPGAT1, TBC1D16, IGSF3, ZSWIM8, SH3TC2, OCA2, HEXA, MPZ, UBL3, TDRD12, SERPINF1, FMN1, TTC39A, TRPM1, CLCN7, HPS4, CYTH3, ST3GAL6, BACE2, NPLOC4, PMEL, NNT, ERBB3, ABR, DYNC2H1

Set: Griscelli syndrome type 1
